PMC9538974-JCB 202111137 TableS3.xlsx-AD16 EX527 Down Genes GO BP-Unnamed 84
Homo sapiens, Enrichr library Rummagene signatures

Study: PMC9538974
Set type: gene sets mined from supplementary tables of open-access papers
Resource: https://rummagene.com/

Labelled down (19):
- ACAT2 (acetyl-CoA acetyltransferase 2)
- ZNF703 (zinc finger protein 703)
- PKP2 (plakophilin 2)
- ASPN (asporin)
- SERPING1 (serpin family G member 1)
- NDUFC2-KCTD14 (NDUFC2-KCTD14 readthrough)
- PLAAT3 (phospholipase A and acyltransferase 3)
- APELA (apelin receptor early endogenous ligand)
- CTHRC1 (collagen triple helix repeat containing 1)
- NDUFC2 (NADH:ubiquinone oxidoreductase subunit C2)
- HPSE (heparanase)
- VEGFD (vascular endothelial growth factor D)
- DLX5 (distal-less homeobox 5)
- NGFR (nerve growth factor receptor)
- S100B (S100 calcium binding protein B)
- HPD (4-hydroxyphenylpyruvate dioxygenase)
- PDIA3 (protein disulfide isomerase family A member 3)
- SAT1 (spermidine/spermine N1-acetyltransferase 1)
- TGM2 (transglutaminase 2)
